Organism: Homo sapiens
Source: MSigDB 2026.2.Hs, GO biological process

Members (593):
A2M, AARS2, ABHD17A, ABHD8, ACOD1, ADAM8, ADCY7, AHR, AIM2, AKIRIN2, AKT1, ALPK1, ANKRD17, AP1G1, AP3B1, APOBEC3F, APOBEC3G, APOE, APP, APPL1, APPL2, ARG1, ARG2, ARRB2, ATG12,
ATG5, AURKB, B2M, BANF1, BCL10, BECN1, BIRC2, BIRC3, BMP6, BPIFB1, BRCC3, BTK, BTLA, C1QBP, C3, CACTIN, CADM1, CALHM6, CAMP, CARD16, CARD8, CASP1, CASP6, CASP8, CASR,
CCDC134, CCDC92, CCL5, CD14, CD160, CD180, CD1D, CD226, CD274, CD300A, CD300C, CD300E, CD300H, CD300LF, CD36, CD55, CDC37, CEACAM1, CEP63, CFH, CFI, CFP, CGAS, CHUK, CLEC12B,
CLEC4E, CLEC6A, CLEC7A, CLNK, CLPB, CNOT7, COLEC10, COLEC11, CPT1A, CPTP, CR1, CREBBP, CRK, CRTAM, CSNK1A1, CTSS, CUL1, CX3CL1, CYBA, CYLD, DAB2IP, DAPK1, DCST1, DDX39A, DDX3X,
DDX41, DDX60, DEFB114, DEFB118, DHX33, DHX35, DHX58, DHX9, DNAJA3, DRD2, DTX3L, DTX4, DUOX1, ECSIT, EGFR, EIF2AK2, EIF2AK4, EIF4E2, ELMOD2, EMILIN1, EMILIN2, ENPP3, EP300, EPG5, ERAP1,
ERBIN, ERCC6, EREG, F2RL1, FADD, FAM120A, FAM3A, FBXL2, FBXO2, FBXO38, FCGR2B, FCN1, FCN2, FCN3, FCRL3, FFAR2, FGR, FOXP1, FOXP3, FPR2, FYN, GATA6, GBP2, GBP5, GDI1,
GFI1, GIGYF2, GNAS, GPATCH3, GPR108, GPS2, GRAMD4, GRB2, GRN, GSDME, HAVCR2, HCK, HDAC6, HERC5, HERC6, HEXIM1, HLA-A, HLA-B, HLA-C, HLA-DRB1, HLA-DRB3, HLA-E, HLA-F, HLA-G, HMGB1,
HMGB2, HRG, HSP90AA1, HSP90B1, HSPA1A, HSPA1B, HSPA8, HSPD1, IFI16, IFI35, IFIH1, IFNB1, IFNK, IFNLR1, IFT54, IKBKB, IKBKE, IL12A, IL12B, IL12RB1, IL17A, IL17F, IL1B, IL21, IL23A,
IL23R, IL37, IL4I1, ILRUN, INAVA, INPP5D, INS, IPO5, IRAK1, IRAK2, IRAK3, IRAK4, IRF1, IRF2, IRF3, IRF5, IRF7, IRGM, ISG15, ITCH, KAT2A, KAT5, KCNK13, KCNK6, KIR2DL4,
KIR2DS2, KLHL22, KLK3, KLRB1, KLRC1, KLRC2, KLRC3, KLRC4, KLRC4-KLRK1, KLRD1, KLRK1, LACC1, LACRT, LAG3, LAMP1, LAMP2, LATS1, LATS2, LBP, LEP, LGALS9, LGALS9B, LGALS9C, LGR4, LILRA2,
LILRA4, LILRB1, LRCH4, LRP8, LRRC14, LRRC19, LRSAM1, LTF, LY86, LY96, LYAR, LYN, LYPLAL1, MAP2K6, MAP3K7, MAPK3, MAPK8, MAPKAPK2, MAPKAPK3, MAPKBP1, MARCHF5, MARK4, MASP1, MASP2, MATR3,
MAVS, MBL2, MEFV, METTL3, MFHAS1, MICA, MICB, MIF, MIR140, MIR146A, MIR149, MIR17, MIR181B1, MIR19A, MIR200B, MIR200C, MIR20A, MIR21, MIR210, MIR26B, MIR4691, MIR520B, MIR520E, MIR708, MMP12,
MMRN2, MNDA, MR1, MSR1, MUL1, MYD88, MYO1F, N4BP1, NAGK, NAIP, NCF1, NCR1, NCR3, NECTIN2, NECTIN4, NEK7, NFE2L2, NFKBIA, NFKBIL1, NFKBIZ, NINJ1, NLRC3, NLRC4, NLRC5, NLRP1,
NLRP10, NLRP2B, NLRP3, NLRP4, NLRP6, NLRX1, NMI, NOD1, NOD2, NONO, NOP53, NPLOC4, NR1D1, NR1H2, NR1H3, NR1H4, NT5C2, OAS1, OAS3, OASL, OGT, OPTN, OR6A2, OTOP1, OTUD4,
OTULIN, P2RX7, PAK1, PAK2, PAK3, PARP1, PARP14, PARP9, PCBP2, PDCD1, PDPK1, PELI2, PGC, PHB1, PHB2, PIK3AP1, PIK3C3, PIK3R1, PIK3R6, PIKFYVE, PIM1, PJA2, PLA2G5, PLCG2, PLD3,
PLSCR1, PLSCR2, PML, POLR3B, POLR3C, POLR3D, POLR3F, POLR3G, PPARG, PPM1B, PPP2CA, PPP6C, PPT1, PQBP1, PRKAA1, PRKCA, PRKCE, PRKD1, PRKDC, PRMT5, PSPC1, PTPN1, PTPN11, PTPN2, PTPN22,
PTPN6, PTPRS, PUM1, PUM2, PVR, PYCARD, PYDC2, PYDC5, PYHIN1, RAB11FIP2, RAB7B, RAET1E, RAET1G, RALB, RASGRP1, RASGRP4, RBM14, RBM47, RBX1, REG3G, RELA, RFTN1, RIGI, RIOK3, RIPK2,
RNF115, RNF125, RNF135, RNF144A, RNF170, RNF185, RNF216, RNF220, RNF26, RNF31, RNF34, RNF39, RPS19, RPS6KA3, RSAD2, RTN4, S100A14, S100A8, S100A9, SAMHD1, SARM1, SASH1, SCIMP, SEC14L1, SELENOK,
SERPINB4, SERPINB9, SERPING1, SFN, SFPQ, SH2D1B, SIGIRR, SIGLEC16, SIN3A, SIRAL1, SIRPA, SKP1, SLAMF6, SLAMF8, SLC15A2, SLC15A3, SLC15A4, SLC19A1, SLC22A13, SLC46A2, SMAD3, SMAD6, SMIM30, SMPDL3A, SMPDL3B,
SMURF1, SMURF2, SPI1, SPINK5, SPSB3, SQSTM1, SRC, STAT1, STAT2, STING1, STMP1, SUSD4, SYK, SYT11, TAB1, TARBP2, TASL, TAX1BP1, TBK1, TGFB1, TICAM1, TICAM2, TIFA, TIFAB, TIGAR,
TIGIT, TIRAP, TKFC, TLR1, TLR10, TLR2, TLR3, TLR4, TLR5, TLR6, TLR7, TLR8, TLR9, TNF, TNFAIP3, TNFRSF14, TNIP1, TNIP2, TNIP3, TOMM70, TRAF2, TRAF3, TRAF3IP2, TRAF3IP3, TRAF6,
TRAFD1, TREM2, TREML4, TREX1, TRIB1, TRIL, TRIM10, TRIM11, TRIM15, TRIM21, TRIM22, TRIM25, TRIM3, TRIM31, TRIM32, TRIM41, TRIM44, TRIM5, TRIM56, TRIM6, TRIM62, TRIM65, TRIM69, TSPAN6, TTLL12,
TXK, TYRO3, TYROBP, UBE2K, UBQLN1, UFD1, UFL1, UNC93B1, USP15, USP17L2, USP18, USP27X, USP29, USP38, USP5, USP50, VSIG4, WDFY1, WNT5A, XIAP, XRCC5, XRCC6, YTHDF2, YTHDF3, YWHAE,
YWHAG, YWHAZ, ZBP1, ZC3H12A, ZC3HAV1, ZCCHC3, ZDHHC1, ZDHHC11, ZDHHC12, ZDHHC18, ZDHHC3, ZDHHC4, ZDHHC5, ZDHHC9, ZMPSTE24, ZNFX1, ZNRF1, ZNRF4

Gene list: GOBP_REGULATION_OF_RESPONSE_TO_BIOTIC_STIMULUS
regulation of response to biotic stimulus
Exact source: GO:0002831
